Organism: Mus musculus
Source: Mouse Genome Informatics, Mammalian Phenotype annotations of single-gene genotypes

Genes whose perturbation gives this phenotype (6):
- Bmper (BMP-binding endothelial regulator): Bmper<tm1Ysas>/Bmper<tm1Ysas> PMID:17035289; Bmper<tm2Ysas>/Bmper<tm2Ysas> PMID:17035289
- Dbf (doublefoot): Dbf/Dbf<+> PMID:9062079
- Ptch1 (patched 1): Ptch1<dl>/Ptch1<dl> PMID:23897749; Ptch1<dl>/Ptch1<tm1Mps> PMID:23897749
- Tbx15 (T-box 15): Tbx15<tm1Akis>/Tbx15<tm1Akis> PMID:15652702; Tbx15<de-H>/Tbx15<de-H> PMID:15728667
- Vps25 (vacuolar protein sorting 25): Vps25<m1Lis>/Vps25<m1Lis> PMID:25373905
- Wnt7a (WNT family member 7A): Wnt7a<px>/Wnt7a<px>

Phenotype: scapular bone foramen
presence of a hole in either or both of the large, flat bones of the back part of the shoulder
Identifier: MP:0004342
Synonyms: hole in scapula; scapula foramen; scapula hole; scapular hole
Parent terms: is a abnormal scapula morphology
